Organism: Homo sapiens
Source: Harmonizome dataset TargetScan Predicted Nonconserved microRNA Targets
Set type: microRNA
Association: target gene-microRNA associations predicted using nonconserved miRNA seed sequences
Measurement: association by computational motif search

Genes (300):
H2BC18, MSH4, OPN1LW, LRP3, OPN1MW2, ZNF200, ZNHIT6, SERPINB2, OOEP, OCSTAMP, CNMD, APC, ADAM18, SLC25A21, DYNLT3, SUV39H2, CCDC59, FAM111A, GXYLT2, MAPK9, DACT1, C21orf91, CD226, LRTM1, DENND10,
CENPU, AAGAB, MFAP3, ADAM9, OPN1MW, MED21, ZNF529, SMKR1, RGS17, CCR9, AAR2, CALB1, RAB3IP, ASPN, SLC6A15, BTLA, LRRC75A, MISO1, NCOA1, TCEAL7, WFDC8, CNOT6, SPAG17, DQX1, TBC1D12,
CIAPIN1, EDNRB, TRPM6, LARS1, NELL1, LMO7, SLC25A46, SERINC5, PDHX, SLC35A5, ARHGEF37, DENND1B, PLD6, ZNF607, SYNDIG1, FERRY3, RPAP2, WDR44, RERGL, EXOC3-AS1, EPAS1, FGFR1OP2, ADSS2, PLEKHM2, MSN,
ZC3H15, ALG13, CASP9, IFT54, CDK1, ARHGAP6, SRA1, PKIB, TP53I13, RSAD2, CCL3L1, PDGFD, HARS1, ADH5, PTGR2, SEPTIN14, CRISP3, TENM1, CENPQ, CCL3L3, CHRNA4, LGSN, GIMAP1, WASL, UGT2B17,
TAF4B, RPL10, EID2B, BCL2L11, VPS50, INTS5, C3orf38, CLEC4G, NDUFC2, SEPHS2, ANK3, IGSF6, STX12, NR3C1, PDCD7, SLC2A3, OAS1, ADAMTS4, RBM4, SERTAD4, DIAPH3, NDP, EFCC1, ZFP14, TRMT6,
ERI2, TRUB1, YPEL1, TJP2, BMI1, MTREX, RHD, NRCAM, CEP135, RNF212, AASS, GNGT1, CDC50B, ZXDA, ATP5MG, SLC25A10, MFSD6L, FBXO31, SLC35G1, DNAJB6, COMMD3-BMI1, NYNRIN, AQP2, TMEM42, MAP4K4,
CNPY1, FBXW2, TFB1M, RFTN1, ASZ1, GPR158, RAB43, OAS3, PKD1L2, TMEM218, PRKACB, SMC4, EPYC, OPTN, CHRM5, MICU3, ISY1-RAB43, AVPI1, LPAR4, SMIM7, PROS1, RNF43, NME2, NME1-NME2, DUS4L,
ATP10D, LHX8, ZNF208, NTNG1, CYP51A1, POT1, THBS1, GFRAL, SMC6, ARHGEF2, C6orf118, NR5A2, BIRC5, ACTR2, PLCB4, OR51E1, RGL1, MOSPD1, DIPK1B, AWAT1, OXR1, SCN11A, SMTNL2, NOAZFP, OTUB2,
MAP9, MSL2, DOHH, ZNF705A, LDHA, TMEM229A, NUDCD1, CCL3, EPHX3, STEAP2, TMOD1, ADH6, BMP3, ZNF721, TMEM52B, BET1, NHEJ1, NFX1, ASTN2, MORN2, LRRC31, SYDE1, DSG2, DMPK, KRT77,
CLDN16, HOXA10, CTBP2, CYP8B1, CD69, TLL1, GOLGA6C, HEXIM1, GNB1L, JRKL, SULT1C4, YES1, CWC25, ATP11C, MMS22L, IL17RD, MYO18B, NDUFAF4, RNF169, SELE, ZNF254, SEPHS1, DMRTB1, CD55, AASDHPPT,
ORC5, RGS20, LOC401052, DNAJC8, OOSP2, RFTN2, PARP8, APOL6, RPAP3, ZNF587B, DIPK2A, PF4V1, VEPH1, QRSL1, TRIQK, NUDCD2, ZNF792, PIGH, GSPT1, NUDT12, PEG10, SACS, PRKCB, POMP, C11orf87,
ATG14, CEACAM8, TOMM20, TMEM230, GABRA1, RNLS, HDIP1, ZPBP, ULBP2, GLRA3, MGST1, PTHLH, FAM234B, FOSB, UGT2A1, SCUBE3, TMEM182, CNKSR1, PRP4K, FOXP3, ANKRD26, UGT2A2, PIK3R5, HSF2BP, CNOT4

Set: hsa-miR-182
Link: http://www.targetscan.org/cgi-bin/targetscan/vert_70/targetscan.cgi?mirg=hsa-miR-182
